Otodental dysplasia
Homo sapiens, Enrichr library Rare Diseases AutoRIF ARCHS4 Predictions

Set type: genes associated with a disease
Resource: https://amp.pharm.mssm.edu/geneshot/

Genes (200):
IRF6, TNS4, IFFO2, PTHLH, KRT16, KRT14, IL36RN, BNC1, ITPKC, MICALL1, LAMC2, ABCA12, SLK, TACSTD2, WFDC5, ZDHHC5, GJB3, CALML5, NIBAN2, EHF, LGALS7B, KRT16P3, PLXNA1, NECTIN1, COL7A1,
JUP, PI3, ALS2CL, SEMA3F, RARG, DSP, MDFI, FLNB, ACTN4, CALML3, ITGB4, SACK1B, KRTDAP, LSR, KRT6B, PKP3, GCN1, KDM5C, SPRR1B, SPRR2E, DSC2, LYPD3, CDC42BPB, ELMO3, GJB2,
GJB4, AJUBA, TRIM29, KLK5, CPA4, DSC3, PGLYRP4, SBSN, SLC7A5, PPP1R13L, KRT75, MYO1B, SERINC2, LY6D, CWH43, FERMT1, SERPINB13, DMKN, SACK1H, EIF4G1, SCRIB, EPHA2, SLC7A1, GPC1, AHNAK2,
ARTN, PTPRF, FAT2, PLCH2, SFN, FZD6, PKP1, SPINT1, ZNF750, COL17A1, PRRC2A, ADAM15, CEP170B, AMOTL1, SNX33, HAS3, DUSP7, TINAGL1, PTGFRN, SH3PXD2A, KLF5, KCTD11, KRT6A, PERP, EFNB1,
CRYBG2, ANXA8, SERPINB5, S100A7, PPL, C1orf116, SPRR1A, CNOT12, GPR107, LCE2C, TGFA, DUOXA1, ARHGEF5, CLCA2, ITGB6, NFE2L1, C22orf23, EVPL, DSG2, GPR87, AREG, CLDN1, PLXNB2, KRT6C, LAMA3,
LAMB3, MINK1, CBLC, SDC1, CLTB, ADGRF4, RIPK4, TMBIM1, CTC-518B2.8, CELSR1, ITGA2, PTPRK, GJB6, PHRF1, CDC42BPG, IVL, CTNND1, KRT5, IRX4, LCE2B, MPZL2, ITGA6, ARHGEF34P, KRT15, TP63,
ALOX12B, NDRG1, HR, GANAB, PNLIPRP3, KRT17, DSG3, CAPN1, ITGA3, TGM1, LGALS7, PLEKHG5, CDH3, ANXA8L1, SEMA4B, GRHL3, A2ML1, S100A14, BLTP2, MMP10, SERPINB12, CAPNS2, PGLYRP3, IGFL3, CERS3,
SCEL, SACK1G, FGFBP1, IL20RB, GIPC1, CDSN, GJB5, SH2D5, NHSL3, UPF1, SHC1, RHOD, LAMA5, TMEM63B, JAG2, KLK7, EPS8L2, MST1R, LAD1, HUWE1, ALOXE3, F3, KLK10, ITPR3, NDST1
